Disease: photosensitive trichothiodystrophy 1
Species: Caenorhabditis elegans
Database: Alliance of Genome Resources disease annotations
Description: A photosensitive trichothiodystrophy that has material basis in homozygous or compound heterozygous mutation in the ERCC2 gene on chromosome 19q13.32.
Identifier: DOID:0111873
Synonyms: Congenital Ichthyosis with Trichothiodystrophy; ICHTHYOSIFORM ERYTHRODERMA WITH HAIR ABNORMALITY AND MENTAL AND GROWTH RETARDATION; trichothiodystrophy type 1; TTD1; TTDP
Parent terms: is a autosomal recessive disease; is a intellectual disability; is a ichthyosis; is a ectodermal dysplasia; is a photosensitive trichothiodystrophy; is a nail disease; is a hair disease
Evidence codes: IEA electronic annotation

Associated genes (1):
- xpd-1 (General transcription and DNA repair factor IIH helicase subunit XPD): implicated via orthology, IEA based on ERCC2 (Hsa)
